spindle (GO:0005819)
Caenorhabditis elegans, WormEnrichr library GO Cellular Component AutoRIF Predicted zscore

Set type: genes predicted for the term from their co-expression with genes already linked to it

Genes (200):
act-2, ani-1, apc-17, apr-1, apx-1, ari-1.4, arid-1, athp-1, athp-2, B0511.12, bltp-2, brf-1, C08F8.3, C27D9.1, C32D5.10, C49F5.6, C50B6.3, C50E3.5, C50F2.2, cbd-1, ccep-97, ccr-4, cdc-25.1, ced-3, ced-9,
cfp-1, citk-2, cpb-3, cpg-1, crml-1, cye-1, cyk-4, D1044.6, daf-18, dcap-2, deps-1, dna-2, dnsn-1, dog-1, dpy-28, dscc-1, ect-2, efl-1, egg-3, egg-6, emb-5, ergo-1, F23D12.2, F26G1.1, F31F6.1,
F31F6.2, F33E11.3, F46B6.5, gla-3, gld-3, glp-1, gls-1, gon-14, gon-4, gsox-1, H04D03.2, hat-1, hcp-1, hcp-4, hcp-6, him-1, hmp-2, hrde-1, hrpu-1, hsr-9, icp-1, ifet-1, ing-3, isw-1, jmjd-2,
K09E3.7, K12D12.5, kin-4, klp-18, klp-19, lag-1, lat-1, lem-4, let-711, let-99, lex-1, lin-36, lin-54, maco-1, mbtr-1, mcd-1, mcm-10, mcm-2, mcm-7, meg-1, meg-2, meg-3, meg-4, mel-28, memi-1,
memi-2, memi-3, mes-4, mex-1, mex-5, mip-1, mip-2, mre-11, mrp-4, mut-7, nasp-2, nefr-1, nemp-1, nmy-2, nos-1, npp-10, npp-14, npp-21, npp-3, npp-7, npp-8, oops-1, orc-1, orc-4, par-3,
pgap-1, phf-10, picc-1, pig-1, plk-1, pold-1, pole-1, ppm-1.D, pqn-59, puf-10, puf-5, puf-6, pup-2, R10E4.11, rbm-26, rcor-1, rga-3, rict-1, rif-1.1, rmh-1, rnp-8, rsa-2, samp-1, sas-1, scc-1,
scc-3, sep-1, set-9, sin-3, sinh-1, smc-3, smc-4, smc-6, snpc-1.2, snpc-4, snrp-200, sqv-5, srgp-1, sumv-1, sup-17, sur-2, swsn-7, tag-266, tbp-1, tim-1, tlk-1, top-2, tpxl-1, trcs-2, tres-1,
ubr-5, ulp-2, unc-40, unc-59, unc-71, usip-1, W03C9.2, W04A8.6, W06B4.1, wago-1, wdr-5.3, wee-1.3, xpo-1, Y119C1A.1, Y48G1C.8, Y53F4B.9, Y57A10A.31, Y77E11A.7, zen-4, zif-1, ztf-20, ztf-8, zwl-1, zyg-12, zyg-9
